Phenotype: thick epidermis
Species: Mus musculus
Database: Mouse Genome Informatics, Mammalian Phenotype annotations of single-gene genotypes
Description: increase in the width of the epidermal cell layer in the skin
Identifier: MP:0001219
Synonyms: thickened epidermis
Parent terms: is a abnormal epidermal layer morphology

Genes whose perturbation gives this phenotype (83):
- Alo1: Alo1/Alo1<+> PMID:15854131; Alo1/Alo1 PMID:15854131
- Alo2: Alo2/Alo2 PMID:15854131; Alo2/Alo2<+> PMID:15854131
- Aox4 (aldehyde oxidase 4): Aox4<tm1Enga>/Aox4<tm1Enga> PMID:18981221
- Asb1 (ankyrin repeat and SOCS box-containing 1): Asb1<tm1Wehi>/Asb1<tm1Wehi> PMID:11509662
- Awat2 (acyl-CoA wax alcohol acyltransferase 2): Awat2<tm1.2Golc>/Awat2<tm1.2Golc> PMID:32851726; Awat2<tm1.2Golc>/Y PMID:32851726
- ba (bare): ba/ba
- Blmh (bleomycin hydrolase): Blmh<tm1Geh>/Blmh<tm1Geh> PMID:10200322
- Brd4 (bromodomain containing 4): Brd4<Gt(pGT1.8TM)ST132Nimr>/Brd4<+> PMID:11997514
- Card14 (caspase recruitment domain family, member 14): Card14<em9Lutzy>/Card14<+> PMID:29689250; Card14<em2Tshu>/Card14<+> PMID:29980436; Card14<em3Tshu>/Card14<+> PMID:29980436
- Cd109 (CD109 antigen): Cd109<tm1Mat>/Cd109<tm1Mat> PMID:22846721
- Cdk11b (cyclin dependent kinase 11B): Cdk11b<Gt(XG836)Byg>/Cdk11b<Gt(XG836)Byg> PMID:17389615
- Cers4 (ceramide synthase 4): Cers4<tm1.1Kwi>/Cers4<tm1.1Kwi> PMID:24738593
- Chuk (conserved helix-loop-helix ubiquitous kinase): Chuk<tm1Mka>/Chuk<tm1Mka> PMID:10195896; Chuk<tm1Aki>/Chuk<tm1Aki> PMID:10195895; Chuk<tm1.1Mpa>/Chuk<tm1.1Mpa> PMID:17351639
- Cisd2 (CDGSH iron sulfur domain 2): Cisd2<tm1Tfts>/Cisd2<tm1Tfts> PMID:19451219
- Cldn1 (claudin 1): Cldn1<tm1Sts>/Cldn1<tm1Sts> PMID:11889141
- Col17a1 (collagen, type XVII, alpha 1): Col17a1<tm1Tiin>/Col17a1<tm1Tiin> PMID:25310407
- Col7a1 (collagen, type VII, alpha 1): Col7a1<tm1Lbt>/Col7a1<tm1Lbt> PMID:18382769
- Cst6 (cystatin E/M): Cst6<ichq>/Cst6<+> PMID:9212754
- Ctse (cathepsin E): Ctse<tm1Kjy>/Ctse<tm1Kjy> PMID:14769879
- Ctsl (cathepsin L): Ctsl<tm1Cptr>/Ctsl<tm1Cptr> PMID:11023992; Ctsl<tm1Alpk>/Ctsl<tm1Alpk> PMID:15154914; Ctsl<nkt>/Ctsl<nkt> PMID:12163394; 2 more
- Dgat1 (diacylglycerol O-acyltransferase 1): Dgat1<tm1Far>/Dgat1<tm1Far> PMID:19028692
- Dsc1 (desmocollin 1): Dsc1<tm1Dga>/Dsc1<tm1Dga> PMID:11714727
- Dsg3 (desmoglein 3): Dsg3<sqk>/Dsg3<sqk> PMID:25542773
- Dsg4 (desmoglein 4): Dsg4<lah-J>/Dsg4<lah-J> PMID:10839719; Dsg4<lah>/Dsg4<lah> PMID:8752833
- Egfr (epidermal growth factor receptor): Egfr<Mhdadsk5>/Egfr<Mhdadsk5> PMID:12533510; Egfr<Mhdadsk5>/Egfr<+> PMID:12533510
- Elovl3 (ELOVL fatty acid elongase 3): Elovl3<tm1Jaco>/Elovl3<tm1Jaco> PMID:14581464
- Fbxo11 (F-box protein 11): Fbxo11<tm2a(EUCOMM)Wtsi>/Fbxo11<tm2a(EUCOMM)Wtsi> PMID:25827072
- Fgfr2 (fibroblast growth factor receptor 2): Fgfr2<tm3Ewj>/Fgfr2<+> PMID:22585574
- Flg (filaggrin): Flg<ft>/Flg<ft> PMID:23844115
- Fst (follistatin): Fst<tm1Zuk>/Fst<tm1Zuk> PMID:7885475
- Gba1 (glucosylceramidase beta 1): Gba1<tm1Rlp>/Gba1<tm1Rlp> PMID:11994410
- Gjb3 (gap junction protein, beta 3): Gjb3<tm2.1Kwi>/Gjb3<+> PMID:17446259
- Grhl3 (grainyhead like transcription factor 3): Grhl3<tm1Bogi>/Grhl3<tm1Bogi> PMID:16949565; Grhl3<tm1Jane>/Grhl3<tm1Jane> PMID:22094257
- Gsdma3 (gasdermin A3): Gsdma3<Rim3>/Gsdma3<Rim3> PMID:9434940; Gsdma3<Rim3>/Gsdma3<+> PMID:9434940
- Gtf2ird1 (general transcription factor II I repeat domain-containing 1): Gtf2ird1<tm1Hrd>/Gtf2ird1<tm1Hrd> PMID:22198572
- Hbegf (heparin-binding EGF-like growth factor): Hbegf<tm3Mek>/Hbegf<+> PMID:14597776
- Hoxa13 (homeobox A13): Hoxa13<tm1.1Mrc>/Hoxa13<tm1.1Mrc> PMID:11684655
- Hr (Hr, lysine demethylase and nuclear receptor corepressor): Hr<rh>/Hr<rh> PMID:21020475
- Ikbkg (inhibitor of kappaB kinase gamma): Ikbkg<tm1Mpa>/Ikbkg<+> PMID:10911992
- Il1rn (interleukin 1 receptor antagonist): Il1rn<tm1Nick>/Il1rn<tm1Nick> PMID:15086551
- Irf2 (interferon regulatory factor 2): Irf2<tm1Mak>/Irf2<tm1Mak> PMID:11114377
- Irf6 (interferon regulatory factor 6): Irf6<tm1Mjd>/Irf6<tm1Mjd> PMID:17041603; Irf6<Gt(OST398253)Lex>/Irf6<Gt(OST398253)Lex> PMID:17041601
- Kdf1 (keratinocyte differentiation factor 1): Kdf1<shd>/Kdf1<shd> PMID:24075906
- Krt2 (keratin 2): Krt2<Mhdadsk2>/Krt2<Mhdadsk2> PMID:12533510; Krt2<Mhdadsk2>/Krt2<+> PMID:12533510
- Krt76 (keratin 76): Krt76<tm1a(KOMP)Wtsi>/Krt76<tm1a(KOMP)Wtsi> PMID:24721909
- Krt9 (keratin 9): Krt9<tm1(KOMP)Vlcg>/Krt9<tm1(KOMP)Vlcg> PMID:23962810
- Lmna (lamin A): Lmna<Dhe>/Lmna<Dhe> PMID:20376364
- Lrig1 (leucine-rich repeats and immunoglobulin-like domains 1): Lrig1<tm1Ita>/Lrig1<tm1Ita> PMID:12067728; Lrig1<tm1a(EUCOMM)Wtsi>/Lrig1<tm1a(EUCOMM)Wtsi> PMID:24721909
- Mapk9 (mitogen-activated protein kinase 9): Mapk9<tm1Flv>/Mapk9<tm1Flv> PMID:15375216
- Ncoa6 (nuclear receptor coactivator 6): Ncoa6<tm1Hhs>/Ncoa6<+> PMID:15143190
- Paqr3 (progestin and adipoQ receptor family member III): Paqr3<tm1Ychn>/Paqr3<tm1Ychn> PMID:18550569
- Pbk (PDZ binding kinase): Pbk<tm1Zgdo>/Pbk<tm1Zgdo> PMID:21715333
- pf (pupoid fetus): pf/pf PMID:6200370
- Pkp3 (plakophilin 3): Pkp3<tm1.1Fvr>/Pkp3<tm1.1Fvr> PMID:18079750
- Ppard (peroxisome proliferator activator receptor delta): Ppard<tm1Wwah>/Ppard<+> PMID:11514592
- Ppp1r13l (protein phosphatase 1, regulatory subunit 13 like): Ppp1r13l<tm1.1Xlu>/Ppp1r13l<tm1.1Xlu> PMID:21930934
- Rassf9 (Ras association (RalGDS/AF-6) domain family (N-terminal) member 9): Rassf9<Tg(PDLIM7*)2Cml>/Rassf9<Tg(PDLIM7*)2Cml> PMID:21445300
- Relb (Relb proto-oncogene, NFKB subunit): Relb<tm1Brv>/Relb<tm1Brv> PMID:10940923
- Rgsc45: Rgsc45/Rgsc45<+>
- Rhbdf2 (rhomboid 5 homolog 2): Rhbdf2<cub>/Rhbdf2<cub> PMID:12573256
- Ripk4 (receptor-interacting serine-threonine kinase 4): Ripk4<tm1Pmh>/Ripk4<tm1Pmh> PMID:12194825
- Scd1 (stearoyl-Coenzyme A desaturase 1): Scd1<ab-Xyk>/Scd1<ab-Xyk> PMID:15278437; Scd1<ab-2J>/Scd1<ab-2J> PMID:10854228
- Sfn (stratifin): Sfn<Er>/Sfn<Er> PMID:16239341; Sfn<Er>/Sfn<Er> PMID:6746880
- Sgk3 (serum/glucocorticoid regulated kinase 3): Sgk3<fz-ica>/Sgk3<fz-ica> PMID:16026577
- Sgpp1 (sphingosine-1-phosphate phosphatase 1): Sgpp1<tm1(KOMP)Vlcg>/Sgpp1<tm1(KOMP)Vlcg> PMID:23637227
- Sharpin (SHANK-associated RH domain interacting protein): Sharpin<cpdm>/Sharpin<cpdm> PMID:8362989
- Shh (sonic hedgehog signaling molecule): Shh<tm1Amc>/Shh<tm1Amc> PMID:9768360
- Slc27a4 (solute carrier family 27 (fatty acid transporter), member 4): Slc27a4<pskn>/Slc27a4<pskn> PMID:23226340
- Slurp1 (secreted Ly6/Plaur domain containing 1): Slurp1<tm1Lex>/Slurp1<tm1Lex> PMID:24499735; Slurp1<tm1.1Sgy>/Slurp1<tm1.1Sgy> PMID:24499735
- Socs1 (suppressor of cytokine signaling 1): Socs1<tm1Wehi>/Socs1<tm1Wehi> PMID:10490099
- Sp6 (trans-acting transcription factor 6): Sp6<tm1.1Ibmm>/Sp6<tm1.1Ibmm> PMID:18297738
- St14 (suppression of tumorigenicity 14 (colon carcinoma)): St14<tm2Bug>/St14<tm2Bug> PMID:14638864; St14<tm1Bug>/St14<tm1Bug> PMID:14638864
- Stard7 (StAR related lipid transfer domain containing 7): Stard7<tm1a(EUCOMM)Wtsi>/Stard7<+> PMID:25980009
- Svep1 (sushi, von Willebrand factor type A, EGF and pentraxin domain containing 1): Svep1<tm1b(EUCOMM)Hmgu>/Svep1<tm1b(EUCOMM)Hmgu> PMID:27892606
- Syne2 (spectrin repeat containing, nuclear envelope 2): Syne2<tm1Ngl>/Syne2<tm1Ngl> PMID:18477613
- Tmpo (thymopoietin): Tmpo<tm1.1Foi>/Tmpo<tm1.1Foi> PMID:18849980
- Tnfaip3 (tumor necrosis factor, alpha-induced protein 3): Tnfaip3<tm1Ama>/Tnfaip3<tm1Ama> PMID:11009421
- Traf3ip2 (TRAF3 interacting protein 2): Traf3ip2<adjm>/Traf3ip2<adjm> PMID:20660351
- Trp63 (transformation related protein 63): Trp63<tm2.1Aam>/Trp63<tm3.1Aam> PMID:23775923; Trp63<tm2.1Aam>/Trp63<tm3.2Aam> PMID:23775923
- Ttc7 (tetratricopeptide repeat domain 7): Ttc7<fsn>/Ttc7<fsn> PMID:7650236
- Uros (uroporphyrinogen III synthase): Uros<tm3Rjde>/Uros<tm3Rjde> PMID:16532394
- Zdhhc13 (zinc finger, DHHC domain containing 13): Zdhhc13<Gt(AC0492)Wtsi>/Zdhhc13<Gt(AC0492)Wtsi> PMID:20548961
- Zdhhc21 (zinc finger, DHHC domain containing 21): Zdhhc21<dep>/Zdhhc21<dep> PMID:19956733
